# replicative lifespan: decreased (part 3 of 3)

Organism: Saccharomyces cerevisiae S288C
Source: Saccharomyces Genome Database phenotype annotations

The number of divisions that a cell undergoes before dying.

Genes whose perturbation gives this phenotype, continued:
- RTR1: null, systematic mutation set, short-lived mutants, one standard deviation below the mean, were identified using an HTP sequencing- PMID:33790287
- RTS1: null, systematic mutation set, short-lived mutants, one standard deviation below the mean, were identified using an HTP sequencing- PMID:33790287
- RTT101: null, systematic mutation set, short-lived mutants, one standard deviation below the mean, were identified using an HTP sequencing- PMID:33790287
- RTT103: null, systematic mutation set, short-lived mutants, one standard deviation below the mean, were identified using an HTP sequencing- PMID:33790287
- RXT2 (Rxt2p): null, systematic mutation set, short-lived mutants, one standard deviation below the mean, were identified using an HTP sequencing- PMID:33790287
- SAC1: null, classical genetics, mean RLS of the null mutant is 17.5 generations, ~31% lower than the wt control PMID:38258560
- SCH9: unspecified, classical genetics PMID:10230397; null, classical genetics, caloric restriction by glucose reduction (0.05%), dietary restriction-induced lifespan extension is decreased relative to wt PMID:23837470; null, classical genetics, replicative lifespan is shortened in the null mutant in the the W303 background, as opposed to the S PMID:36640349
- SCP160: null, systematic mutation set, short-lived mutants, one standard deviation below the mean, were identified using an HTP sequencing- PMID:33790287
- SDC1: null, systematic mutation set, short-lived mutants, one standard deviation below the mean, were identified using an HTP sequencing- PMID:33790287
- SEC72: null, systematic mutation set, short-lived mutants, one standard deviation below the mean, were identified using an HTP sequencing- PMID:33790287
- SEM1: null, systematic mutation set, short-lived mutants, one standard deviation below the mean, were identified using an HTP sequencing- PMID:33790287
- SET1: null, classical genetics, ~1/3 decrease in RLS PMID:27932586
- SGF73: null, systematic mutation set, short-lived mutants, one standard deviation below the mean, were identified using an HTP sequencing- PMID:33790287
- SGO1: null, systematic mutation set, short-lived mutants, one standard deviation below the mean, were identified using an HTP sequencing- PMID:33790287
- SGS1: null, classical genetics, lifespan about 40% that of wild type cells PMID:9271578; null, classical genetics PMID:10620009; null, classical genetics, lifespan reduction from ~32 to ~18 generations; cells that stop dividing early have a large-budded t PMID:11290710; 3 more
- SHE3 (She3p): null, systematic mutation set, short-lived mutants, one standard deviation below the mean, were identified using an HTP sequencing- PMID:33790287
- SHR5: null, systematic mutation set, short-lived mutants, one standard deviation below the mean, were identified using an HTP sequencing- PMID:33790287
- SIC1: null, systematic mutation set, short-lived mutants, one standard deviation below the mean, were identified using an HTP sequencing- PMID:33790287
- SIP1: null, classical genetics, mean lifespan was reduced to 82% that of the wild type PMID:10921902
- SIP2 (Sip2p): null, classical genetics, mean lifespan is 60% that of wild type cells; cells display characteristics of accelerated aging, su PMID:10921902; null, classical genetics, mean lifespan is 71% that of wild type cells PMID:10921902
- SIR2: null, classical genetics, 50% reduction in mean replicative lifespan relative to wildtype; associated with increased ERC (extr PMID:10521401; null, heterozygous diploid, mean replicative lifespan intermediate between the wildtype diploid and the homozygous null mutant PMID:10521401; null, homozygous diploid PMID:10521401; 8 more
- SIR3 (chromatin-silencing protein SIR3): null, classical genetics, 20% reduction in mean replicative lifespan relative to wildtype; associated with increased ERC (extr PMID:10521401; null, classical genetics, 40% decrease relative to wild type PMID:9275199
- SIR4: null, classical genetics, 20% reduction in mean replicative lifespan relative to wildtype; associated with increased ERC (extr PMID:10521401; null, systematic mutation set, short-lived mutants, one standard deviation below the mean, were identified using an HTP sequencing- PMID:33790287
- SIS2: overexpression, classical genetics, dose-dependent reduction in average replicative lifespan (RLS) that correlates with levels of expres PMID:38012152
- SIT4: null, classical genetics PMID:15843932
- SKI3: null, systematic mutation set, short-lived mutants, one standard deviation below the mean, were identified using an HTP sequencing- PMID:33790287
- SKN7: null, systematic mutation set, short-lived mutants, one standard deviation below the mean, were identified using an HTP sequencing- PMID:33790287
- SKO1: null, systematic mutation set, short-lived mutants, one standard deviation below the mean, were identified using an HTP sequencing- PMID:33790287
- SKT5: null, systematic mutation set, short-lived mutants, one standard deviation below the mean, were identified using an HTP sequencing- PMID:33790287
- SLA1: null, systematic mutation set, short-lived mutants, one standard deviation below the mean, were identified using an HTP sequencing- PMID:33790287
- SLX9 (Slx9p): null, systematic mutation set, short-lived mutants, one standard deviation below the mean, were identified using an HTP sequencing- PMID:33790287
- SNF1: null, classical genetics, lifespan is 79% that of wild type; cells do not display all characteristics of accelerated aging; li PMID:10921902; overexpression, classical genetics, lifespan is 74% that of wild type; cells display typical characteristics of accelerated aging late i PMID:10921902
- SNF7: null, systematic mutation set, short-lived mutants, one standard deviation below the mean, were identified using an HTP sequencing- PMID:33790287; null, classical genetics, markedly shorter replicative lifespan (median 8.0 days) relative to wt (median 22.0 days) PMID:38388781
- SNF8: null, systematic mutation set, short-lived mutants, one standard deviation below the mean, were identified using an HTP sequencing- PMID:33790287
- SOD1: null, classical genetics PMID:20021387; null, classical genetics, lifespan reduction on 2% glucose suppressed by antioxidant ascorbic acid PMID:23837470; null, classical genetics, caloric restriction by glucose reduction (0.05%), dietary restriction-induced lifespan extension is decreased relative to wt; suppressed by antioxidan PMID:23837470
- SOD2: null, classical genetics, lifespan reduction on 2% glucose suppressed by antioxidant ascorbic acid PMID:23837470; null, classical genetics, caloric restriction by glucose reduction (0.05%), dietary restriction-induced lifespan extension is decreased relative to wt; suppressed by antioxidan PMID:23837470
- SPE1: null, classical genetics, glucose-containing media (0.05%), dietary restriction-induced replicative lifespan extension in low glucose cultures is reduced in the PMID:39117797
- SPI1: null, systematic mutation set, short-lived mutants, one standard deviation below the mean, were identified using an HTP sequencing- PMID:33790287
- SPO21: null, systematic mutation set, short-lived mutants, one standard deviation below the mean, were identified using an HTP sequencing- PMID:33790287
- SPO7: null, systematic mutation set, short-lived mutants, one standard deviation below the mean, were identified using an HTP sequencing- PMID:33790287
- SPT20 (Spt20p): null, classical genetics PMID:33831401
- SPT21: null, systematic mutation set, short-lived mutants, one standard deviation below the mean, were identified using an HTP sequencing- PMID:33790287
- SPT7: null, classical genetics PMID:33831401
- SPT8: null, systematic mutation set, short-lived mutants, one standard deviation below the mean, were identified using an HTP sequencing- PMID:33790287; null, classical genetics PMID:33831401
- SRB8: null, systematic mutation set, short-lived mutants, one standard deviation below the mean, were identified using an HTP sequencing- PMID:33790287
- SRO7: null, systematic mutation set, short-lived mutants, one standard deviation below the mean, were identified using an HTP sequencing- PMID:33790287
- SRS2: null, classical genetics, lifespan reduction from ~32 to ~18 generations; cells that stop divining early have a large-budded t PMID:11290710; null, systematic mutation set, short-lived mutants, one standard deviation below the mean, were identified using an HTP sequencing- PMID:33790287
- SSA3: null, classical genetics, high phosphate (11mM), slight reduction in replicative lifespan, further reduced in a ssa3 ssa4 double null PMID:31797348
- SSA4: null, classical genetics, high phosphate (11mM), slight reduction in replicative lifespan, further reduced in a ssa3 ssa4 double null PMID:31797348
- SSB2: null, classical genetics PMID:30382435
- SSD1: reduction of function, classical genetics PMID:15126388; repressible, classical genetics PMID:30117416
- SSF1: null, systematic mutation set, short-lived mutants, one standard deviation below the mean, were identified using an HTP sequencing- PMID:33790287
- SSM4: null, systematic mutation set, short-lived mutants, one standard deviation below the mean, were identified using an HTP sequencing- PMID:33790287
- SSQ1: null, large-scale survey, one of the top 30 short-lived strains lacking a single nuclear-encoded mitochondrial gene; mean RLS  PMID:37086368
- SST2: null, systematic mutation set, short-lived mutants, one standard deviation below the mean, were identified using an HTP sequencing- PMID:33790287
- STE20: null, systematic mutation set, short-lived mutants, one standard deviation below the mean, were identified using an HTP sequencing- PMID:33790287
- STE24: null, systematic mutation set, short-lived mutants, one standard deviation below the mean, were identified using an HTP sequencing- PMID:33790287
- STE5: null, systematic mutation set, short-lived mutants, one standard deviation below the mean, were identified using an HTP sequencing- PMID:33790287
- STE7 (mitogen-activated protein kinase kinase STE7): null, systematic mutation set, short-lived mutants, one standard deviation below the mean, were identified using an HTP sequencing- PMID:33790287
- STF2: null, classical genetics, caloric restriction by glucose reduction (0.05%), dietary restriction-induced lifespan extension is decreased relative to wt PMID:23837470
- SUT1: null, systematic mutation set, short-lived mutants, one standard deviation below the mean, were identified using an HTP sequencing- PMID:33790287
- SVF1 (Svf1p): null, systematic mutation set, short-lived mutants, one standard deviation below the mean, were identified using an HTP sequencing- PMID:33790287
- SWD3: null, systematic mutation set, short-lived mutants, one standard deviation below the mean, were identified using an HTP sequencing- PMID:33790287
- SWI4: null, systematic mutation set, short-lived mutants, one standard deviation below the mean, were identified using an HTP sequencing- PMID:33790287
- SWM2: null, systematic mutation set, short-lived mutants, one standard deviation below the mean, were identified using an HTP sequencing- PMID:33790287
- TAT2: reduction of function, classical genetics PMID:25521617
- TED1: null, systematic mutation set, short-lived mutants, one standard deviation below the mean, were identified using an HTP sequencing- PMID:33790287
- TGS1: null, classical genetics PMID:18840651
- THI7: null, systematic mutation set, short-lived mutants, one standard deviation below the mean, were identified using an HTP sequencing- PMID:33790287
- THP2 (Thp2p): null, systematic mutation set, short-lived mutants, one standard deviation below the mean, were identified using an HTP sequencing- PMID:33790287
- TLC1: null, classical genetics PMID:25822194
- TMH18: null, large-scale survey, one of the top 30 short-lived strains lacking a single nuclear-encoded mitochondrial gene; mean RLS  PMID:37086368
- TOM5: null, systematic mutation set, short-lived mutants, one standard deviation below the mean, were identified using an HTP sequencing- PMID:33790287
- TOM70: null, large-scale survey, one of the top 30 short-lived strains lacking a single nuclear-encoded mitochondrial gene; mean RLS  PMID:37086368
- TOR1: null, classical genetics, caloric restriction by glucose reduction (0.05%), dietary restriction-induced lifespan extension is decreased relative to wt PMID:23837470
- TOR2 (phosphatidylinositol kinase-related protein kinase TOR2): reduction of function, classical genetics, RLS is slightly shorter than wt cells; mean lifespan is 20.7 generations compared to 23.0 generation PMID:38415789
- TRM10: null, systematic mutation set, short-lived mutants, one standard deviation below the mean, were identified using an HTP sequencing- PMID:33790287
- TRM13 (tRNA:m4X modification enzyme): null, systematic mutation set, short-lived mutants, one standard deviation below the mean, were identified using an HTP sequencing- PMID:33790287
- TRM9: null, systematic mutation set, short-lived mutants, one standard deviation below the mean, were identified using an HTP sequencing- PMID:33790287
- TRR1: null, classical genetics PMID:20934449
- TSA1: gain of function, classical genetics, lifespan is 13 generations compared to 17 in the parent strain PMID:20729566; null, classical genetics PMID:20934449; null, systematic mutation set, short-lived mutants, one standard deviation below the mean, were identified using an HTP sequencing- PMID:33790287
- TUP1: null, classical genetics, slight reduction in RLS assayed using a microfluidic chip-based lifespan measurement PMID:33790287
- TUS1: null, systematic mutation set, short-lived mutants, one standard deviation below the mean, were identified using an HTP sequencing- PMID:33790287
- UBA4: null, systematic mutation set, short-lived mutants, one standard deviation below the mean, were identified using an HTP sequencing- PMID:33790287
- UBC7: null, systematic mutation set, short-lived mutants, one standard deviation below the mean, were identified using an HTP sequencing- PMID:33790287
- UBI4: null, classical genetics PMID:29116578
- UBP14: null, systematic mutation set, short-lived mutants, one standard deviation below the mean, were identified using an HTP sequencing- PMID:33790287
- UBP6: null, classical genetics PMID:21931558
- UMP1: null, classical genetics PMID:21931558
- UPS1: null, classical genetics, mean RLS reduced 34.8% from 23 generations in wt cells to 15 generations in the null mutant PMID:37222845
- UTH1: null, systematic mutation set, short-lived mutants, one standard deviation below the mean, were identified using an HTP sequencing- PMID:33790287
- UTR1: null, systematic mutation set, short-lived mutants, one standard deviation below the mean, were identified using an HTP sequencing- PMID:33790287
- VAC14: null, systematic mutation set, short-lived mutants, one standard deviation below the mean, were identified using an HTP sequencing- PMID:33790287
- VAC8: null, classical genetics, caloric restriction, required for caloric restriction-triggered life-span extension PMID:18690010; null, classical genetics, rich medium, mean lifespan decreased relative to wildtype PMID:18690010; null, systematic mutation set, short-lived mutants, one standard deviation below the mean, were identified using an HTP sequencing- PMID:33790287
- VAM3: null, classical genetics, caloric restriction, required for caloric restriction-triggered life-span extension PMID:18690010
- VAM6: null, large-scale survey, one of the top 30 short-lived strains lacking a single nuclear-encoded mitochondrial gene; mean RLS  PMID:37086368
- VAM7: null, classical genetics, caloric restriction, required for caloric restriction-triggered life-span extension PMID:18690010; null, classical genetics, rich medium, mean lifespan decreased relative to wildtype PMID:18690010
- VCX1: null, classical genetics, caloric restriction by glucose reduction (0.05%), dietary restriction-induced lifespan extension is decreased relative to wt PMID:23837470
- VHR1: null, systematic mutation set, short-lived mutants, one standard deviation below the mean, were identified using an HTP sequencing- PMID:33790287
- VID27: null, systematic mutation set, short-lived mutants, one standard deviation below the mean, were identified using an HTP sequencing- PMID:33790287
- VIP1: null, systematic mutation set, short-lived mutants, one standard deviation below the mean, were identified using an HTP sequencing- PMID:33790287
- VMA1: null, systematic mutation set, short-lived mutants, one standard deviation below the mean, were identified using an HTP sequencing- PMID:33790287
- VMA13: null, classical genetics, caloric restriction by glucose reduction (0.05%), dietary restriction-induced lifespan extension is decreased relative to wt PMID:23837470; null, systematic mutation set, short-lived mutants, one standard deviation below the mean, were identified using an HTP sequencing- PMID:33790287
- VMA16: null, systematic mutation set, short-lived mutants, one standard deviation below the mean, were identified using an HTP sequencing- PMID:33790287
- VMA2: null, homozygous diploid, caloric restriction, prevents lifespan extension by caloric restriction PMID:23172144; null, classical genetics, caloric restriction by glucose reduction (0.05%), dietary restriction-induced lifespan extension is decreased relative to wt PMID:23837470; null, classical genetics PMID:25190112; 1 more
- VMA21: null, classical genetics, caloric restriction by glucose reduction (0.05%), dietary restriction-induced lifespan extension is decreased relative to wt PMID:23837470
- VMA5 (H(+)-transporting V1 sector ATPase subunit C): null, classical genetics, caloric restriction by glucose reduction (0.05%), dietary restriction-induced lifespan extension is decreased relative to wt PMID:23837470
- VMA6: null, classical genetics, caloric restriction by glucose reduction (0.05%), dietary restriction-induced lifespan extension is decreased relative to wt PMID:23837470
- VPS21: null, classical genetics, reduction in RLS in the null mutant relative to wt PMID:42033077
- VPS24 (ESCRT-III subunit protein VPS24): null, systematic mutation set, short-lived mutants, one standard deviation below the mean, were identified using an HTP sequencing- PMID:33790287
- VPS34: null, classical genetics, markedly shorter replicative lifespan (median 14.0 days) relative to wt (median 22.0 days) PMID:38388781
- VPS36: null, systematic mutation set, short-lived mutants, one standard deviation below the mean, were identified using an HTP sequencing- PMID:33790287
- VPS4: null, classical genetics, caloric restriction by glucose reduction (0.05%), dietary restriction-induced lifespan extension is decreased relative to wt PMID:23837470
- VPS41: null, classical genetics, relatively short median lifespan of 13 divisions compared with 19 divisions for wt cells PMID:35216480
- VPS65: null, systematic mutation set, short-lived mutants, one standard deviation below the mean, were identified using an HTP sequencing- PMID:33790287
- VPS69: null, systematic mutation set, short-lived mutants, one standard deviation below the mean, were identified using an HTP sequencing- PMID:33790287
- VPS71: null, classical genetics PMID:20934449
- VPS9: null, systematic mutation set, short-lived mutants, one standard deviation below the mean, were identified using an HTP sequencing- PMID:33790287
- VTC1: null, classical genetics, slight reduction in lifespan relative to wt PMID:37574219; overexpression, classical genetics, overexpression results in a slight reduction in lifespan relative to wt PMID:37574219
- VTC2: null, classical genetics, slight reduction in lifespan relative to wt PMID:37574219; overexpression, classical genetics, overexpression results in a slight reduction in lifespan relative to wt PMID:37574219
- VTC5: overexpression, classical genetics, overexpression results in a slight reduction in lifespan relative to wt PMID:37574219
- VTS1: null, systematic mutation set, short-lived mutants, one standard deviation below the mean, were identified using an HTP sequencing- PMID:33790287
- WHI3: null, systematic mutation set, short-lived mutants, one standard deviation below the mean, were identified using an HTP sequencing- PMID:33790287
- WSS1: null, systematic mutation set, short-lived mutants, one standard deviation below the mean, were identified using an HTP sequencing- PMID:33790287
- YAP1: null, classical genetics PMID:21931558
- YBL062W: null, systematic mutation set, short-lived mutants, one standard deviation below the mean, were identified using an HTP sequencing- PMID:33790287
- YBL071C: null, systematic mutation set, short-lived mutants, one standard deviation below the mean, were identified using an HTP sequencing- PMID:33790287
- YBL100C: null, systematic mutation set, short-lived mutants, one standard deviation below the mean, were identified using an HTP sequencing- PMID:33790287
- YBR062C: null, systematic mutation set, short-lived mutants, one standard deviation below the mean, were identified using an HTP sequencing- PMID:33790287
- YBR174C: null, systematic mutation set, short-lived mutants, one standard deviation below the mean, were identified using an HTP sequencing- PMID:33790287
- YCK3: null, systematic mutation set, short-lived mutants, one standard deviation below the mean, were identified using an HTP sequencing- PMID:33790287
- YDL041W: null, systematic mutation set, short-lived mutants, one standard deviation below the mean, were identified using an HTP sequencing- PMID:33790287
- YDL158C: null, systematic mutation set, short-lived mutants, one standard deviation below the mean, were identified using an HTP sequencing- PMID:33790287
- YDR149C: null, systematic mutation set, short-lived mutants, one standard deviation below the mean, were identified using an HTP sequencing- PMID:33790287
- YDR193W: null, systematic mutation set, short-lived mutants, one standard deviation below the mean, were identified using an HTP sequencing- PMID:33790287
- YDR417C: null, systematic mutation set, short-lived mutants, one standard deviation below the mean, were identified using an HTP sequencing- PMID:33790287
- YET3: null, systematic mutation set, short-lived mutants, one standard deviation below the mean, were identified using an HTP sequencing- PMID:33790287
- YFH1 (ferroxidase): null, classical genetics, 49% shorter than wildtype PMID:15130665
- YGR151C: null, systematic mutation set, short-lived mutants, one standard deviation below the mean, were identified using an HTP sequencing- PMID:33790287
- YHL005C: null, systematic mutation set, short-lived mutants, one standard deviation below the mean, were identified using an HTP sequencing- PMID:33790287
- YHR130C: null, systematic mutation set, short-lived mutants, one standard deviation below the mean, were identified using an HTP sequencing- PMID:33790287
- YHR140W: null, systematic mutation set, short-lived mutants, one standard deviation below the mean, were identified using an HTP sequencing- PMID:33790287
- YJL120W: null, systematic mutation set, short-lived mutants, one standard deviation below the mean, were identified using an HTP sequencing- PMID:33790287
- YJR087W: null, systematic mutation set, short-lived mutants, one standard deviation below the mean, were identified using an HTP sequencing- PMID:33790287
- YKL053W: null, systematic mutation set, short-lived mutants, one standard deviation below the mean, were identified using an HTP sequencing- PMID:33790287
- YKL069W: null, classical genetics PMID:19049972
- YKU70: null, classical genetics PMID:10521401
- YKU80: null, classical genetics PMID:10521401
- YLR374C: null, systematic mutation set, short-lived mutants, one standard deviation below the mean, were identified using an HTP sequencing- PMID:33790287
- YMC1: null, large-scale survey, one of the top 30 short-lived strains lacking a single nuclear-encoded mitochondrial gene; mean RLS  PMID:37086368
- YME1: null, systematic mutation set, short-lived mutants, one standard deviation below the mean, were identified using an HTP sequencing- PMID:33790287; null, large-scale survey, one of the top 30 short-lived strains lacking a single nuclear-encoded mitochondrial gene; mean RLS  PMID:37086368
- YML012C-A: null, systematic mutation set, short-lived mutants, one standard deviation below the mean, were identified using an HTP sequencing- PMID:33790287
- YML090W: null, systematic mutation set, short-lived mutants, one standard deviation below the mean, were identified using an HTP sequencing- PMID:33790287
- YOL107W: null, systematic mutation set, short-lived mutants, one standard deviation below the mean, were identified using an HTP sequencing- PMID:33790287
- YPK1: null, systematic mutation set, short-lived mutants, one standard deviation below the mean, were identified using an HTP sequencing- PMID:33790287
- YPK9: null, classical genetics, RLS of the null mutant is 32% shorter than that of wt cells PMID:34524607
- YPL102C: null, systematic mutation set, short-lived mutants, one standard deviation below the mean, were identified using an HTP sequencing- PMID:33790287
- YPL150W: null, systematic mutation set, short-lived mutants, one standard deviation below the mean, were identified using an HTP sequencing- PMID:33790287
- YPL182C: null, systematic mutation set, short-lived mutants, one standard deviation below the mean, were identified using an HTP sequencing- PMID:33790287
- YPL205C: null, systematic mutation set, short-lived mutants, one standard deviation below the mean, were identified using an HTP sequencing- PMID:33790287
- YPT7: null, classical genetics, caloric restriction, required for caloric restriction-triggered life-span extension PMID:18690010; null, systematic mutation set, short-lived mutants, one standard deviation below the mean, were identified using an HTP sequencing- PMID:33790287
- ZDS1: null, classical genetics, mean replicative lifespan, measured in terms of numbers of cell divisions, is 19.6 compared with 24. PMID:21712379
- ZDS2: null, classical genetics, 20% decrease in mean life span PMID:10662670

Further genes annotated to more specific terms (1):
PTP1

Child terms with annotated genes: replicative lifespan: decreased (Rotundic acid) (1); replicative lifespan: decreased (celastrol) (1); replicative lifespan: decreased (withaferin A) (1); replicative lifespan: decreased ((-)-epigallocatechin 3-gallate) (2); replicative lifespan: decreased (glucose) (1); replicative lifespan: decreased (nolinospiroside F) (4); replicative lifespan: decreased (glycerol) (2); replicative lifespan: decreased (curcumin) (2)
